Organism: Caenorhabditis elegans
Source: WormBase anatomy annotations

Genes expressed here (9):
- cec-6 (Chromo domain-containing protein): WBPaper00055193 | enriched, WBPaper00053321
- dao-5 (Nucleolar protein dao-5): WBPaper00041268
- erm-1 (Moesin/ezrin/radixin homolog 1): WBPaper00059887
- his-74 (Histone H3.3-like type 2): WBPaper00054191 | enriched, WBPaper00037950; WBPaper00053321
- hmr-1 (Cadherin-related hmr-1): WBPaper00041166
- mog-7 (GCF C-terminal domain-containing protein): WBPaper00062146 | enriched, WBPaper00053321
- pgl-1 (Guanyl-specific ribonuclease pgl-1): WBPaper00042417 | enriched, WBPaper00037950; WBPaper00053321
- xnd-1 (X chromosome NonDisjunction factor): WBPaper00048566 | enriched, WBPaper00037950; WBPaper00053321
- xpc-1 (XPC (Xeroderma Pigmentosum group C) DNA repair gene homolog): WBPaper00057093 | enriched, WBPaper00053321

Genes expressed here: enriched, WBPaper00037950 (560):
sqt-1, C25H3.15, cmt-1, F08F3.4, col-125, swt-1, grl-4, Y102A5C.36, dhp-1, bus-5, nex-1, Y51H7C.3, C02E7.6, F31F7.1, T19C3.2, wrt-9, prk-2, R01H10.4, F22E5.9, nadk-1, Y57G11A.4, rei-1, C56A3.4, metl-5, dbd-17,
rad-51, bus-24, C26B9.7, grd-5, enri-2, aldo-2, B0303.11, cox-11, clpp-1, ptc-3, K01A11.1, obr-2, T10H9.8, F41F3.8, F13B12.4, let-383, ram-2, C14A6.6, lgc-21, F49E12.12, F13D12.3, elo-4, ZC434.9, T01D1.4, vha-12,
F41C3.2, Y27F2A.6, lpr-7, ptr-14, era-1, nspe-3, tebp-2, mdt-31, F29C6.1, B0252.3, grl-5, D2023.1, dbd-3, sams-1, lips-9, his-69, mam-3, bath-15, F28C6.8, exos-8, R74.2, fipr-21, elo-1, C56A3.8, cest-27,
C37C3.9, vps-29, F54E7.6, Y4C6B.3, mam-2, metl-18, Y58A7A.1, oac-46, C05C8.1, T19B10.2, Y76A2B.4, mlt-10, col-65, T27F6.8, F45G2.7, R07E5.4, F26A1.9, T27A10.6, nhr-53, C16C4.17, ZC123.1, mlt-3, W04E12.4, nhx-9, C30F12.5,
nspe-4, tsen-34, F36A2.3, btb-8, lips-3, K02A2.5, C06E2.1, F55H12.2, nlp-28, Y71F9B.2, T03F7.7, R12E2.14, mup-4, oef-1, lbp-6, cnc-2, C06A6.4, nhr-57, nhr-97, ptr-16, cth-2, psf-3, col-115, nlp-29, mjl-1,
rom-5, T19A5.3, tsp-15, C30H6.8, coq-1, C15C6.1, C49C8.3, dhhc-2, T22F3.7, C18D11.6, F56H11.2, paqr-3, argn-1, C06B3.6, C35A5.11, T17H7.7, Y59H11AR.4, F18E3.13, col-169, R09B5.11, rap-3, F45D3.3, F26E4.2, gale-1, C55B7.11,
F43C9.2, F02D10.6, F35H8.2, C25H3.14, F33D4.6, mua-6, K12H6.10, vha-5, C39E9.8, dnj-3, rhy-1, col-73, F02C9.1, comt-5, Y38A10A.2, C17G10.7, ZK1098.11, C07A9.12, F45E10.2, F20G2.3, F46F3.3, pid-3, jmjd-4, R10D12.1, R05H5.3,
F45D3.4, F49F1.10, scrm-4, F15E6.10, F59A6.2, C34C12.7, ZC434.3, nit-1, neg-1, wrt-1, F41D9.2, ZK550.6, C24F3.2, R12E2.15, lin-44, ucr-2.3, F26E4.3, acs-1, C45B2.2, C06C3.10, cdo-1, ZK829.9, F14D2.11, dbd-19, dbd-5,
B0410.3, D1007.10, tyr-2, eco-1, T03D8.6, bus-19, dos-2, cut-6, H10E21.4, best-17, ttr-7, F31B9.3, mtre-1, H13N06.2, Y64H9A.2, C01B10.11, oma-2, W02F12.8, C14A4.9, Y39G10AR.9, Y62E10A.13, F40A3.3, hint-3, pah-1, C52G5.2,
F44A6.5, K02E2.8, exc-15, ife-3, nlp-34, cutl-14, C53A5.13, lin-3, C08E8.10, orai-1, F13D12.8, ttm-1, nlp-27, F32D8.7, W08E12.7, acdh-6, vglu-2, col-165, F47B8.10, Y71A12C.2, F35D2.2, cpi-1, mel-32, nlp-24, wrt-8,
fbxa-37, dscc-1, ptr-18, Y77E11A.12, dpy-1, faah-1, ptr-6, rips-1, F42H10.2, ttr-59, glf-1, C15C8.8, F37B12.1, cest-24, cah-4, cyn-11, trcs-1, ptr-1, F01D5.6, ogr-2, F48F7.5, crb-3, F16B4.4, K01D12.9, T01D1.3,
C27C7.1, ccm-3, pas-4, F18E9.3, Y62E10A.19, coa-7, R102.6, C02F4.4, pycr-1, ctns-1, Y38F1A.8, W01B11.6, F40A3.2, cnc-3, T14A8.2, F58A4.6, col-109, clec-229, Y71F9AR.4, C29G2.6, bcl-11, cht-5, mtg-1, agt-1, arrd-10,
H10E21.1, C18D11.1, dbd-4, cbn-1, cut-3, cdc-48.2, grl-21, C35A5.3, gei-1, aakb-1, T22B7.3, mct-3, Y54E10A.13, his-67, F38A6.4, R09H3.3, metl-6, chw-1, ttr-47, bus-22, F07F6.7, F37A8.5, elo-3, K10B3.1, cblc-1,
C01G10.18, acox-1.6, F36H9.5, R74.7, F28C6.5, H06H21.11, pgph-2, rbx-2, klf-3, T13F2.2, T04A6.2, T06A4.3, F25B4.8, inx-14, T05C1.3, C08H9.15, ZK287.7, prx-13, C15A11.4, cat-4, ykt-6, eif-2Bbeta, comt-3, F53F4.15, mtq-2,
T10F2.2, K01D12.8, ZC449.1, catp-1, grl-16, C50D2.1, F36H5.4, T13C5.3, F41E6.12, B0035.3, F31D5.2, B0454.8, dbd-13, air-1, dbd-9, C11D2.4, dro-1, ZC449.2, mxl-3, cnc-7, F25H5.8, ptr-11, snr-6, B0034.7, B0457.6,
ZK262.8, nekl-2, rml-1, C01G6.9, spia-1, R11F4.1, acs-20, Y71G12B.17, F10E7.6, F57A10.4, eng-1, K08E7.5, C17F4.2, F25B4.4, Y42H9AR.5, Y47D9A.1, lbp-7, col-17, cit-1.1, F26G1.2, psf-2, C50D2.2, C23H4.8, F10D11.6, F46C8.8,
sod-4, F56C11.3, F15B9.8, C30G4.4, moe-3, npax-2, Y11D7A.5, F59B10.4, Y73B3A.8, ZC168.2, K08B5.1, F53B3.6, C33B4.2, C02E7.7, npp-18, nmat-2, C01F1.5, C14B1.2, mlt-9, Y47G6A.14, add-2, F22F7.7, mrpl-49, nlt-1, agmo-1,
cnp-3, C01A2.2, W03C9.6, best-1, sftb-6, ttr-15, K04G2.9, haao-1, mpk-2, nspe-2, dhs-11, mab-7, lgc-22, col-104, R12C12.10, ttr-32, hxk-1, lon-8, gst-4, B0035.18, tbg-1, F22B7.9, vha-16, fmo-4, semo-1,
C55A6.12, slc-25A18.2, Y34B4A.10, upp-1, W09G12.10, nhr-43, grl-15, fip-6, hog-1, adt-1, haly-1, grd-2, mlt-7, clp-4, pkg-2, aat-9, B0281.5, gmap-2, F46B3.7, cka-1, bus-28, F18C5.5, suro-1, cnc-4, Y54G2A.37,
ZK669.5, C06G1.1, vha-11, fkh-9, pold-2, ulp-4, grl-7, rpb-9, lab-1, C54E4.5, C38C6.3, amdh-1, C42D4.13, C44C10.9, C14B9.3, plin-1, nhr-14, C26B9.3, F42H10.6, K01B6.3, Y49F6B.9, wrt-3, kmo-1, slc-36.5, prdx-6,
wdr-83, F25E5.2, F59C6.12, Y37A1B.7, F18E3.11, skpo-2, F15E6.9, fip-5, Y71F9B.9, W09C3.4, cysl-2, dcar-1, W01F3.2, nhr-31, grl-10, wrt-4, F39D8.3, R05D8.11, F53F1.6, W01A8.8, K02E7.1, cut-2, K11G9.5, F17H10.2, ZK632.4,
osm-7, nekl-3, F30A10.2, ptr-20, kbp-5, K08E4.2, lgc-45, mlt-4, Y51A2D.18, akt-2, T16G1.2, ZK909.3, F53H4.3, vha-4, sups-1, hpd-1, srlf-26, F01D5.10, dsl-2, C44B9.3, T20F5.4, F36H12.4, nspd-2, clec-230, srap-1,
lips-7, mrps-28, F56D3.1, F07A11.5, cnc-11, F53F1.4, Y53F4B.27, Y73C8B.1, valv-1, wht-2

Genes expressed here: enriched, WBPaper00037950; WBPaper00053321 (412):
aak-1, aakg-5, acdh-3, acs-19, adal-1, alg-5, anat-1, angl-1, ani-2, apc-10, app-1, arrd-22, asb-1, asfl-1, atx-3, B0001.7, B0238.9, B0261.7, B0304.2, B0304.4, B0391.10, bath-1, bath-2, bath-28, bath-29,
bath-3, bath-30, bath-4, bath-5, bath-7, bcs-1, bir-2, btb-19, btb-20, C01G8.1, C04G6.6, C05C10.5, C05C10.7, C06A5.8, C08F8.3, C09G5.7, C13G5.2, C16A11.4, C16C8.11, C16C8.12, C16C8.14, C16C8.4, C16C8.5, C23G10.2, C27D8.4,
C27F2.7, C28A5.1, C29A12.1, C30F12.4, C32E8.9, C34C12.8, C38D9.2, C46A5.6, C48B4.10, C48B4.11, C48B4.6, C48B4.7, C48B4.8, C48B4.9, C50C3.1, C50F4.16, C55A6.1, cas-2, cbd-1, CD4.8, cdc-25.1, ceh-92, cey-2, cey-3, clec-87,
clec-88, coh-3, cpb-1, cpb-3, cpg-1, cpg-2, cpg-4, cpn-1, crn-4, csr-1, cyb-2.2, cyk-7, cyp-31A3, D2005.4, D2005.7, D2030.7, daz-1, deps-1, dhs-12, dsb-1, dut-1, dvc-1, DY3.8, E02H9.3, edg-1,
EEED8.14, egc-2, egg-1, egg-2, egg-3, egg-4, ego-1, ekl-7, exl-1, F01G4.4, F07H5.10, F10B5.2, F10E7.2, F13D12.5, F14D2.15, F18A1.7, F21F3.4, F23F1.10, F30F8.1, F32D1.7, F33E11.2, F35C11.5, F39H2.3, F42A9.6, F44E7.5,
F45F2.11, F46B6.12, F46F11.8, F48A11.4, F52B5.2, F52C6.2, F53F10.8, F54D5.2, F55A11.7, F55A11.8, F55G1.6, F56C9.3, F56C9.6, F56F11.4, F58A4.2, F59A3.2, fat-1, fath-1, fbxa-101, fbxa-107, fbxa-108, fbxa-114, fbxa-145, fbxa-197, fbxa-206,
fbxa-210, fbxa-215, fbxa-95, fbxc-44, fbxc-45, fbxc-47, fem-2, flad-1, fog-1, fog-2, ftr-1, fubl-4, gex-5, gld-1, gld-3, gldi-5, glh-1, glh-2, glh-4, gln-5, gln-6, glp-1, gmps-1, gpa-16, gpaa-1,
gsy-1, gtf-2H2C, gyg-2, H20J04.9, hal-3, har-2, hil-4, hil-5, him-19, him-3, hmg-12, hmg-3, hop-1, hpo-32, hpr-17, hrde-1, hrde-2, hrg-14, htp-1, htp-2, htp-3, hus-1, ife-1, ife-5, iff-1,
ify-1, ima-2, immt-2, inx-21, inx-22, K07A1.1, K07A1.17, K08F4.3, K08H2.3, K09H9.7, K10D2.5, K12H6.2, kca-1, klc-1, ksr-2, lbp-9, let-754, let-99, lido-14, lotr-1, lsl-1, M01F1.8, M110.3, M116.5, M18.6,
madf-6, maph-1.3, marb-1, marc-3, mct-5, meg-1, mei-2, memi-1, memi-2, memi-3, mesp-1, mex-1, mex-5, mex-6, mina-1, mip-1, mip-2, msh-2, nabp-1, nbs-1, nduf-2.2, ndx-9, nefr-1, nol-9, nos-1,
nxf-2, nyn-1, oatr-1, oops-1, orc-5, pas-2, pas-3, pas-5, pbs-4, pbs-6, pcs-1, pdhk-2, perm-1, pgam-5, pgl-3, pid-1, pid-2, pid-4, pid-5, pie-1, pigv-1, plk-3, pos-1, pot-2, pph-4.2,
ppw-2, prde-1, prg-1, prg-2, prmt-5, prom-1, prps-1, pssy-2, ptr-2, puf-11, puf-5, puf-8, R02F2.4, R04D3.2, R04D3.3, R07B7.2, R11A8.1, R144.10, R148.4, R53.5, rad-54.L, ran-4, rbm-3.1, rde-11, rec-1,
rec-8, rnp-8, rpia-1, rpl-11.1, rpn-12, rpt-3, scpl-1, sdha-2, set-17, set-22, set-32, sid-1, simr-1, sip-1, skpt-1, skr-2, slfl-3, slfl-4, smg-9, smi-1, snpc-1.2, snpc-1.4, spn-4, srdf-2.1, sucl-2,
sun-1, swah-1, sygl-1, syp-2, syp-3, syp-4, syx-4, szy-4, T03F6.3, T05B9.1, T07C4.3, T09B4.2, T12C9.7, T12G3.6, T13F2.6, T21B10.4, T21C9.13, T22D1.5, T26A5.2, T28A8.3, T28A8.5, T28A8.6, tdc-1, thoc-7, timm-17B.2,
toca-2, tofu-1, tofu-2, tofu-5, tofu-7, tra-1, tsen-2, tsfm-1, ttc-1, ttr-53, ugt-64, usp-14, vkmt-1, W02D9.4, W05F2.3, W05F2.6, W06B4.1, wago-1, wago-4, wdr-4, wht-7, Y102A5C.2, Y105E8A.14, Y105E8B.6, Y10G11A.1,
Y111B2A.1, Y11D7A.7, Y14H12B.2, Y18D10A.11, Y43B11AR.3, Y43E12A.3, Y47G6A.25, Y48G10A.2, Y48G9A.11, Y4C6A.3, Y52E8A.2, Y54E2A.8, Y54G11A.3, Y54G9A.5, Y55F3BR.6, Y57A10A.31, Y57A10A.5, Y57E12AL.6, Y57G11C.499, Y59A8B.12, Y65B4BL.3, Y65B4BL.4, Y66D12A.6, Y67D2.5, Y73B6BL.23,
ZC155.4, ZC434.8, zhp-1, zhp-3, zif-1, zim-3, zipt-7.1, ZK1010.2, ZK616.5, ZK973.1, znfx-1, ztf-1

Genes expressed here: enriched, WBPaper00053321 (921):
abcf-1, abhd-11.2, abi-1, acbp-1, acbp-5, acdh-11, acer-1, acl-6, acly-2, acs-11, act-2, algn-11, algn-2, alh-1, aly-2, ani-3, apc-2, aptf-2, aptf-3, apx-1, arrd-13, ascc-1, athp-1, athp-2, atp-4,
attf-6, B0001.2, B0001.4, B0001.5, B0001.8, B0035.15, B0041.5, B0041.8, B0207.6, B0228.7, B0250.8, B0303.4, B0336.7, B0491.6, B0524.6, bag-1, bath-13, bath-19, bath-20, bath-21, bath-24, bath-27, bath-34, bath-35, bath-45,
bckd-1A, best-2, bli-4, blos-1, btb-3, btb-4, btf-1, C01B10.9, C01G5.5, C03A3.2, C04G6.4, C05C10.3, C06E1.11, C06E1.9, C08H9.16, C09D4.4, C09E7.8, C09G9.1, C10C5.3, C10G11.6, C11D2.7, C13B4.1, C13B7.6, C13F10.6, C14C11.2,
C16A11.3, C16A11.5, C16C10.1, C16C8.16, C17E7.4, C17H11.2, C18D11.3, C18F10.7, C18H2.2, C25H3.3, C25H3.7, C26B2.7, C26E6.12, C27C12.3, C27D9.1, C27F2.10, C27H6.9, C28A5.2, C28C12.12, C28H8.3, C29E4.13, C30G12.6, C32D5.11, C32F10.8, C34C12.2,
C34D4.10, C34E10.10, C35D10.6, C35D10.7, C36A4.4, C36B1.11, C42C1.8, C44B9.2, C46C2.3, C47E12.2, C47G2.3, C49C3.6, C49C3.7, C50E3.5, C50F4.12, C52B9.8, C54G4.9, caap-1, catp-6, ccch-3, ccep-97, ccpp-1, ccz-1, cdc-7, cec-2,
ced-2, ceh-91, cep-1, cerk-1, cgh-1, chdh-1, chk-2, chkr-2, chs-1, ciao-2B, cid-1, cisd-3.2, cku-70, clc-26, clec-90, clec-91, clk-1, clk-2, cnnm-4, cogc-8, coh-4, cosa-1, cpg-3, cps-6, crn-3,
ctl-1, ctl-3, cua-1, cup-15, cutc-1, cwf-19L2, cyb-2.1, cyld-1, cyn-9, cyp-31A2, czw-1, D1007.8, D1037.1, D1044.6, D1054.3, D1081.6, D2023.4, D2023.6, D2030.8, D2096.11, D2096.12, daf-31, ddx-35, dgk-4, dgtr-1,
dhhc-6, dhs-13, disl-2, djr-1.1, dlat-1, dlat-2, dlc-1, dld-1, dna-2, dnj-11, dnj-22, dnj-26, dnj-28, dog-1, dom-3, dpf-3, drh-1, drh-3, dsb-3, dsbn-1, duo-2, duo-3, eaf-1, edc-3, EEED8.3,
eef-1B.1, eef-1G, efsc-1, egc-3, egg-5, egg-6, egrh-2, eif-2A, eif-2D, eif-3.I, ekl-1, elac-2, elpc-2, emb-8, eme-1, ensa-1, ent-1, ent-5, enu-3.3, enu-3.4, epg-8, erh-1, eri-1, eri-9, erl-1,
exo-1, E_BE45912.2, F01F1.11, F02E8.4, F02E9.7, F07B7.2, F07C6.4, F08F3.6, F09G2.8, F11A10.5, F12A10.8, F13B12.6, F14D2.14, F14D2.8, F15D4.6, F19B10.5, F20D1.3, F20H11.1, F21F3.6, F22D6.9, F23A7.4, F23A7.8, F23C8.8, F23F1.5, F25B5.3,
F26E4.4, F26F2.7, F26F4.5, F26F4.6, F26G1.1, F28B3.6, F29B9.1, F30A10.3, F31F6.1, F32A11.1, F33D4.4, F33G12.3, F34D10.4, F35G12.5, F35G2.1, F35H10.6, F40F8.1, F40H3.1, F43E2.1, F44E2.10, F44F4.3, F45F2.10, F45F2.9, F46B6.5, F46F11.7,
F47G3.3, F48C1.5, F48E8.2, F52B11.2, F52C12.2, F52C6.3, F52C6.4, F52C9.3, F52H2.5, F53F8.3, F54D10.5, F54D11.4, F55D12.5, F56B3.4, F56D1.1, F57C2.5, F58B3.4, F58G1.2, F59B2.3, F59H6.2, faah-4, famh-136, fan-1, fars-2, fask-1,
fbf-1, fbf-2, fbxa-106, fbxa-129, fbxa-193, fbxa-203, fbxa-211, fbxa-94, fbxc-43, fecl-1, fem-1, fem-3, fic-1, figo-1, fln-1, fncm-1, fog-3, fozi-1, frm-4, fut-3, gad-1, gap-3, gars-1, gbas-1, gcs-1,
gcy-28, gdh-1, gei-14, gex-4, gfat-2, gfm-1, gip-2, gkow-1, gla-3, gld-4, gldi-6, glh-3, glod-4, glrx-22, gly-14, gly-20, gly-3, gna-2, golg-2, gop-3, got-1.2, gpd-1, gpd-4, gphr-1, gras-1,
grif-1, gro-1, gspd-1, gst-1, gtf-2H1, gtf-2H3, gtf-2H4, H05L14.2, H31G24.3, haf-3, hal-2, helq-1, herc-1, herd-1, heri-1, hex-4, him-17, him-18, him-5, him-8, hmg-20, hpo-40, hpo-9, hrde-4, hrdl-1,
hrpk-2, hsp-75, iars-2, ikke-1, ima-1, imp-1, imph-1, inft-2, ints-1, ints-11, ints-13, ints-4, ints-7, ints-8, ipgm-1, ipla-3, ipla-6, ire-1, ivph-3, K03B4.1, K03H1.11, K05C4.4, K06B9.4, K07A12.1, K07E8.7,
K07F5.12, K08F11.1, K09D9.12, K09F6.3, K10C3.5, K11D2.4, K11H12.8, K11H3.3, K11H3.4, K12D12.5, kdin-1, kel-20, klp-15, klp-16, klp-18, lars-2, lea-1, lelo-1, let-391, let-611, let-630, lin-24, lin-41, lin-45, lin-56,
lpd-6, lpin-1, lrr-1, M01F1.4, M01F1.9, M01G5.1, M03C11.6, M106.3, M106.7, M116.2, M151.3, M151.7, M18.3, M57.2, madf-1, madf-8, mage-1, maph-1.2, mccc-1, mcm-10, mct-1, mcu-1, mdh-1, mdt-22, mdt-28,
mec-15, meg-2, meg-4, mel-26, melo-2, men-1, mes-2, metl-17, metl-9, mev-1, mlh-1, mmab-1, mmcm-1, mms-19, mob-4, mom-4, mon-2, morc-1, mpc-2, mpdu-1, mppb-1, mppe-1, mre-11, mrp-7, mrpl-10,
mrpl-30, mrpl-36, mrpl-38, mrpl-40, mrps-14, mrps-18B, mrt-1, msh-4, msh-5, msh-6, mthf-1, mtm-1, mttu-1, mut-14, mut-15, mut-7, ndab-2, ndua-12, ndua-8, nhr-23, nmrk-1, noa-1, nos-2, npp-16, npp-22,
npp-9, nprl-3, nra-1, nrde-1, nrde-2, nse-1, nssp-7, nstp-10, nstp-4, nth-1, ntl-2.2, ntp-1, nud-1, nuo-6, nyn-2, obr-1, ogdh-1, oma-1, orc-2, osm-3, osta-3, otub-1, oxi-1, oxy-4, oxy-5,
parn-1, parp-1, parp-2, pas-1, pas-6, pash-1, pbs-1, pbs-2, pbs-3, pbs-5, pbs-7, pde-12, pdhb-1, pdk-1, pdpr-1, pdtf-1, pdzd-8, perm-5, pgap-1, pgl-2, pgm-1, pgm-3, pgs-1, phf-14, pigw-1,
pik-1, pkc-1, pld-1, plk-2, pnc-1, pole-3, polh-1, polq-1, ppfr-4, ppgn-1, pqn-52, pqn-82, pqn-96, prcc-1, prdx-2, prel-3, prmt-7, prx-10, prx-19, psr-1, pst-1, pstk-1, ptc-1, ptc-2, ptpn-22,
puf-3, puf-6, puf-7, pyc-1, pzf-1, qars-1, qns-1, R04D3.4, R05D3.12, R05H10.3, R06C7.2, R10F2.6, R119.1, R11D1.1, R144.3, R166.2, R74.8, rabs-5, rabx-5, rad-50, rad-54.B, rad-8, rars-2, rbd-1, rbg-3,
rcq-5, rde-2, rde-8, rev-1, rexd-1, rfc-1, rfip-2, rfl-1, rga-3, rgs-10, rhr-1, ric-7, rict-1, ril-1, ril-2, rilp-1, rle-1, rmd-1, rme-2, rmh-1, rnf-1, rnh-1.3, rod-1, rog-1, rpa-4,
rpap-2, rpb-12, rpc-2, rpl-23A.2, rpn-3, rpn-5, rpn-6.2, rpn-7, rpn-9, rpom-1, rsd-2, rskn-1, rtcb-1, rtel-1, sago-2, sahd-1, samp-1, sart-3, sas-5, scav-2, scp-1, sdhd-1, sel-1, sel-5, set-23,
set-24, set-28, set-3, set-5, shq-1, sinh-1, skih-2, slc-17.2, slc-25A37, slc-30A9, slfl-5, smc-5, smc-6, smg-7, smgl-2, sna-1, sna-2, snf-6, snpc-1.1, snpc-3.1, snpc-3.2, snrp-40.2, spat-2, spd-2, spe-41,
spe-44, spe-5, spe-6, spl-1, spot-1, spsb-2, sqv-1, sqv-3, sqv-6, srdf-3, stam-1, stim-1, such-1, suco-1, supr-1, swd-2.1, syp-1, syp-5, syp-6, T01C3.3, T01G5.8, T01H3.2, T02C12.4, T02G5.11, T08B2.11,
T08D2.5, T09B9.4, T10B11.6, T10E9.1, T11F8.1, T14B4.1, T16H12.1, T16H12.2, T16H12.3, T19H12.2, T20F5.5, T20F5.7, T23B12.6, T23E1.2, T24D1.3, T24H10.4, T26C12.1, T28A8.4, T28D9.4, taf-13, taf-8, tag-131, tag-229, tag-307, tag-321,
tag-340, tag-342, tag-353, tank-1, tat-3, tbc-2, tbc-20, tbck-1, tbx-33, tcab-1, tcc-1, tdrd-3, tftc-3, thum-3, tnsl-1, tofu-4, tomm-70, top-3A, tpp-2, tppp-1, trd-1, trip-4, trmt-10C.1, trpp-4, trpp-6,
trpp-8, trx-4, trxr-2, ttc-37, ttll-12, tufm-2, ubc-15, ubc-18, ubc-7, ubh-2, ubxn-1, ubxn-6, ufbp-1, ugtp-1, ulp-5, uri-1, usip-1, usp-46, usp28, utp-11, vamp-7, vdac-1, VF13D12L.3, vha-18, vha-7,
vms-1, vps-13A, vps-16, vps-18, vps-35, vps-39, vps-8, vsra-1, W01A11.1, W01A8.2, W03F8.4, W04C9.2, W06A11.4, W06B4.2, W06D11.1, W07E6.5, W09B7.2, W09G12.9, wago-2, wago-5, wrn-1, wshc-5, xpa-1, xpd-1, xpf-1,
xpg-1, xrep-4, Y105E8A.2, Y105E8A.21, Y106G6H.8, Y110A2AR.1, Y17G7B.12, Y17G9B.4, Y17G9B.5, Y22D7AL.7, Y32B12B.4, Y32H12A.7, Y34D9A.3, Y35H6.3, Y37D8A.2, Y37D8A.4, Y37E11B.6, Y37E3.17, Y37H2A.1, Y37H2A.12, Y37H2A.7, Y38H8A.7, Y39A1A.22, Y39B6A.13, Y39B6A.37,
Y39B6A.42, Y41C4A.9, Y42H9B.3, Y43D4A.4, Y45F3A.9, Y46H3C.6, Y47G6A.22, Y47G6A.9, Y47G7B.2, Y47H9C.8, Y48B6A.10, Y48E1C.1, Y48E1C.2, Y48G1A.1, Y48G1A.2, Y48G1BL.5, Y48G1BM.8, Y48G8AL.15, Y48G8AL.7, Y49F6A.5, Y49G5B.1, Y50D4A.1, Y50D4C.6, Y50E8A.12, Y51F10.4,
Y53F4B.5, Y54E10A.11, Y54F10AR.1, Y54F10AR.2, Y54G11A.1, Y54G11A.14, Y54G2A.12, Y54G2A.28, Y54G9A.7, Y55D9A.2, Y55F3AM.5, Y55F3AM.9, Y55F3BR.1, Y56A3A.31, Y57A10A.1, Y57A10A.2, Y57A10A.3, Y57A10A.4, Y57A10A.7, Y57A10A.8, Y57G11C.51, Y59A8B.21, Y65A5A.2, Y66D12A.16, Y66D12A.19,
Y67H2A.7, Y69A2AR.16, Y69A2AR.32, Y6B3B.1, Y71F9AL.8, Y71H2B.11, Y71H2B.2, Y71H2B.5, Y73B3A.1, Y73B3A.16, Y73B3A.3, Y73B3A.9, Y75B8A.31, Y75D11A.3, Y76B12C.6, Y82E9BR.18, Y82E9BR.19, Y82E9BR.2, Y82E9BR.3, Y92H12BR.7, ZC317.7, ZC434.4, ZC53.1, zhit-3, zhp-2,
zhp-4, zig-11, zim-2, zipt-11, ZK1236.1, ZK1248.15, ZK1307.9, ZK1320.9, ZK402.5, ZK632.11, ZK632.2, ZK632.9, ZK795.3, ZK809.5, ZK858.5, ZK945.4, znf-782, ztf-15, ztf-17, ztf-28, ztf-8

Further genes annotated to more specific terms (29):
act-1, ama-1, ced-7, daf-18, gcna-1, gem-4, hlh-2, hsp-90, inx-8, inx-9, let-502, lin-26, mcm-4, mdf-1, mel-11, mes-3, mes-4, mes-6, mom-2, nos-3, pal-1, pan-1, par-1, par-2, pcn-1,
set-2, tln-1, vab-1, vbh-1

Structure: germline precursor cell
member of a set of two cells that generate exclusively sperm and ovum.
Identifier: WBbt:0006849
Parent terms: is a germ line
Child terms with annotated genes: Z3 (60); Z2 (60)
